# PD242363

Organism: Homo sapiens
Source: Probes & Drugs

Targets (7):
- SMN1 (survival of motor neuron 1, telomeric): biochemical pActivity 4.9
- RAB9A (RAB9A, member RAS oncogene family): biochemical pActivity 5.4
- TP53 (tumor protein p53): biochemical pActivity 4.8
- TSHR (thyroid stimulating hormone receptor): biochemical pActivity 5.2
- PHKA2 (phosphorylase kinase regulatory subunit alpha 2): biochemical pActivity 4.95
- CYP2B1: biochemical pActivity 4.16
- NPC1 (NPC intracellular cholesterol transporter 1): biochemical pActivity 5.55
